Multi-Infarct Dementia
Homo sapiens, Rat Genome Database disease ontology annotations

Loss of higher cortical functions with retained awareness due to multiple cortical or subcortical CEREBRAL INFARCTION. Memory, judgment, attention span, and impulse control are often impaired, and may be accompanied by PSEUDOBULBAR PALSY; HEMIPARESIS; reflex abnormalities, and other signs of localized neurologic dysfunction. (From Adams et al., Principles of Neurology, 6th ed, p1060)

Identifier: DOID:9005181
Synonyms: dementia multi-infarcts; lacunar dementia; multiinfarct dementia; multi-infarct dementias; multiinfarct dementias
Parent terms: is a cerebral infarction; is a vascular dementia
Evidence codes: IEP expression pattern; ISO sequence orthology

Genes annotated directly (5):
- APP (amyloid beta precursor protein): IEP PMID:1677459
- BAX (BCL2 associated X, apoptosis regulator): treatment, ISO PMID:18938189
- BCL2 (BCL2 apoptosis regulator): treatment, ISO PMID:18938189
- G6PD (glucose-6-phosphate dehydrogenase): treatment, ISO PMID:21279683
- IL2 (interleukin 2): severity, IEP PMID:8586980
